Kinase: MST4 (serine/threonine kinase 26)
Species: Homo sapiens
Database: KEA3, NetworKIN library
Content: substrates predicted by NetworKIN

Predicted substrates (36):
AP003355.2, ATF1, BRAF, BX276089.2, CACYBP, CTTNBP2, CTTNBP2NL, ESR1, EWSR1, EZR, GOLGA2, KIF11, MBP, MOB1B, MSN, NDRG1, PDCD10, PLK1, PRKAA2, PRKAB1, PRKAG2, RAF1, RASSF1, RASSF2, RASSF5,
RHOQ, S100A11, SAV1, SIK2, STK11, STK24, STK25, STK3, STK4, STRADB, TP53
